Organism: Homo sapiens
Source: Enrichr library Reactome Pathways 2024
Set type: genes taking part in a curated pathway
Resource: https://reactome.org/download-data

Genes (9):
- CROT (carnitine O-octanoyltransferase)
- HSD17B4 (hydroxysteroid 17-beta dehydrogenase 4)
- SCP2 (sterol carrier protein 2)
- ACOT8 (acyl-CoA thioesterase 8)
- ACOX2 (acyl-CoA oxidase 2)
- CRAT (carnitine O-acetyltransferase)
- AMACR (alpha-methylacyl-CoA racemase)
- ACOX3 (acyl-CoA oxidase 3, pristanoyl)
- ACOXL (acyl-CoA oxidase like)

Set: Beta-oxidation Of pristanoyl-CoA
